Organism: Homo sapiens
Source: miEAA, miRWalk Diseases mature

microRNAs (3):
- hsa-miR-99a-5p
- hsa-miR-200b-3p
- hsa-miR-100-5p

microRNA set: Adrenal Cortex Neoplasms
